Organism: Drosophila melanogaster
Source: FlyBase phenotype annotations (phenotypic class, or the anatomical structure affected)

Genes whose perturbation gives this phenotype (85):
- AdipoR (Adiponectin receptor): AdipoR<27> (somatic clone) PMID:25576925
- AGO1 (Argonaute-1): AGO1<hs.PK> (increased number, heat sensitive) PMID:17993467; AGO1<k08121> PMID:17993467
- ALiX (ALG-2 interacting protein X): ALiX<3> PMID:25635693; ALiX<f03094> PMID:25635693
- arm (armadillo): arm<4> (somatic clone) PMID:12052957
- asl (asterless): asl<mecD> (pharate adult stage) PMID:27185836
- baf (barrier to autointegration factor): baf<gfpA13T> PMID:36842139
- ball (ballchen): ball<2> (germline clone) PMID:24876388; ball<2> (larval stage) PMID:24876388
- bam (bag of marbles): bam<Δ86> (increased number) PMID:15927177; bam<hs.PO> (heat sensitive) PMID:26504174; bam<hs.PO> (heat sensitive) PMID:12676994; 6 more
- bgcn (benign gonial cell neoplasm): bgcn<20915> (germline clone) PMID:18371420; bgcn<20093> (germline clone) PMID:18371420; bgcn<QS2> PMID:7835150; 1 more
- brat (brain tumor): brat<11> (germline clone, increased number) PMID:21238926
- Caf1-55 (Chromatin assembly factor 1, p55 subunit): Caf1-55<p55-1> (adult stage, somatic clone) PMID:22241697
- CG10096 (uncharacterized protein): CG10096<e00276> PMID:30008327
- CG14545 (uncharacterized protein): bbn<null> (decreased number, germline clone) PMID:40663062
- CG17202 (uncharacterized protein): Mycbp<null> PMID:41325460
- CG44249 (uncharacterized protein): miso<null> (decreased number) PMID:40169226
- chb (chromosome bows): chb<6> PMID:12538517
- clu (clueless): clu<d08713> PMID:19638420
- CSN4 (COP9 signalosome subunit 4): CSN4<N> (germline clone) PMID:12737805; CSN4<k08018> (somatic clone) PMID:25119050
- CSN5 (COP9 signalosome subunit 5): CSN5<N> (germline clone) PMID:25119050; CSN5<N> (germline clone) PMID:12737805
- CycB (Cyclin B): CycB<2> (oogenesis, oogenesis) PMID:29198563
- Dad (Daughters against dpp): Dad<271-68> PMID:9695953
- dally (division abnormally delayed): dally<gem> PMID:19793889; dally<80> PMID:19793889; dally<ΔP-305> PMID:19793889
- Dcr-1 (Dicer-1): Dcr-1<Q1147X> (adult stage, somatic clone) PMID:18213359
- Delta (delta): Delta<RevF10> (germline clone) PMID:17070683
- Diap1 (Death-associated inhibitor of apoptosis 1): Diap1<22-8S> (germline clone) PMID:25959206
- dind (diamond): dind<Δ9> (absent, germline clone) PMID:35985332; dind<Δ66> (absent, germline clone) PMID:35985332
- dpp (decapentaplegic): dpp<hr56> (progressive) PMID:18371381; dpp<hr4> (progressive) PMID:18371381; dpp<e90> PMID:9695953; 3 more
- eff (effete): eff<mer1> (germline clone) PMID:19906849; eff<s1782> (germline clone) PMID:19906849; eff<8> (germline clone) PMID:19906849
- eIF4A (eukaryotic translation initiation factor 4A): eIF4A<1013> (germline clone) PMID:19556547; eIF4A<1006> (germline clone) PMID:19556547; eIF4A<k01501> (germline clone) PMID:19556547
- enok (enoki mushroom): enok<K1293> (germline clone) PMID:24120347; enok<1> (germline clone) PMID:24120347; enok<2> (germline clone) PMID:24120347
- Exd2 (Exonuclease 3'-5' domain-containing 2): Exd2<EY03872> (progressive) PMID:29335528
- fng (fringe): fng<L73> (germline clone, progressive) PMID:25521289; fng<13> (germline clone) PMID:25521289
- fzy (fizzy): fzy<1> (germline clone) PMID:19906849
- gbb (glass bottom boat): gbb<D4> (progressive) PMID:18371381
- InR (Insulin-like receptor): InR<353> (germline clone) PMID:16099985; InR<339> (germline clone) PMID:16099985; InR<ex52.1> (germline clone) PMID:19336466; 3 more
- Iswi (Imitation SWI): Iswi<2> (germline clone) PMID:16322456; Iswi<1> (germline clone) PMID:16322456
- l(1)16Ff (lethal (1) 16Ff): l(1)16Ff<2288> (germline clone) PMID:2116353
- l(2)gd1 (lethal (2) giant discs 1): l(2)gd1<d7> (germline clone) PMID:25647097
- lili (lilipod): lili<2> (somatic clone) PMID:26512105
- lin-28 (lin-28): lin-28<dF30> PMID:24963666
- loqs (loquacious): loqs<f00791> PMID:15918770; loqs<KO> (germline clone) PMID:17320391
- Mad (Mothers against dpp): Mad<12> (somatic clone) PMID:12736203; Mad<12> PMID:9695953; Mad<9> PMID:9695953; 1 more
- Med (Medea): Med<26> PMID:9695953
- mir-278 (mir-278 stem loop): mir-278<Gal4KI> (germline clone) PMID:19336466; mir-278<KO> (germline clone) PMID:19336466
- mir-ban (bantam): mir-ban<12> (germline clone) PMID:25959206
- Myt1 (Myt1): Myt1<1> (somatic clone) PMID:25470527
- N (Notch): N<55e11> (germline clone) PMID:25521289; N<Ax-E2> (germline clone) PMID:25521289; N<Ax-E2> (germline clone, progressive) PMID:25521289; 2 more
- nanos (nanos): nanos<18> PMID:10101171; nanos<53> PMID:10101171; nanos<53> (somatic clone) PMID:15182671; 1 more
- Nedd8 (Nedd8 ubiquitin like modifier): Nedd8<AN015> (somatic clone) PMID:25119050
- neur (neuralized): neur<KX9> (germline clone) PMID:17070683; neur<j9B9> (germline clone) PMID:17070683
- Nhe2 (Na[+]/H[+] hydrogen exchanger 2): Nhe2<null> (oogenesis, oogenesis) PMID:27821494
- Ote (Otefin): Ote<B279> (germline clone) PMID:18410727; Ote<nanos.PJ> (increased number) PMID:18410727; Ote<EMS> (germline clone) PMID:18410727; 1 more
- p53 (p53): p53<5A-1-4> (adult stage, conditional) PMID:31391501
- Parg (Poly(ADP-ribose) glycohydrolase): Parg<27.1> (germline clone) PMID:22453833
- Pcyt1 (Phosphocholine cytidylyltransferase 1): Pcyt1<99> PMID:14597574
- pelo (pelota): pelo<1> PMID:16280348
- pie (pineapple eye): pie<E1-16> (germline clone) PMID:25959206; pie<f05500> (germline clone) PMID:25959206
- pigs (pickled eggs): pigs<1> (increased number) PMID:20150280
- piwi (P-element induced wimpy testis): piwi<1> (non-rescuable maternal effect) PMID:9851978; piwi<2> (cell autonomous, somatic clone) PMID:10631171; piwi<1> (cell autonomous, somatic clone) PMID:10631171; 5 more
- pum (pumilio): pum<7> (somatic clone) PMID:15182671; pum<1> (somatic clone) PMID:15182671; pum<03203> (larval stage) PMID:10471709; 10 more
- put (punt): put<135> PMID:9695953; put<10460> PMID:9695953
- Pvf1 (PDGF- and VEGF-related factor 1): Pvf1<MB01242> (conditional) PMID:25959206
- Rab11 (Rab11): Rab11<ΔFRT> (somatic clone) PMID:17715175
- RpS2 (Ribosomal protein S2): RpS2<P> PMID:26807849
- Rtel1 (Regulator of telomere elongation helicase 1): Rtel1<xp409> PMID:34644293; Rtel1<xp409> (adult stage, decreased number, somatic clone) PMID:34644293; Rtel1<xp171> (adult stage, decreased number, somatic clone) PMID:34644293
- sax (saxophone): sax<P> PMID:9695953
- scny (scrawny): scny<02331> (somatic clone); scny<f01742> (somatic clone); scny<e00340> (somatic clone)
- scu (scully): scu<174> (germline clone) PMID:2116353
- Sfmbt (Scm-related gene containing four mbt domains): Sfmbt<1> PMID:16618800
- shg (shotgun): shg<10469> (progressive) PMID:18371381; shg<R69> (progressive) PMID:18371381; shg<R69> (germline clone) PMID:18371420; 3 more
- shn (schnurri): shn<04738> (germline clone) PMID:11030649
- shrb (shrub): shrb<G5> PMID:25635693; shrb<G5> PMID:25647097; shrb<G5> PMID:35587967; 4 more
- slmb (supernumerary limbs): slmb<unspecified> (germline clone) PMID:15857915; slmb<2> (germline clone) PMID:15857915
- stwl (stonewall): stwl<262708> (adult stage) PMID:11940096; stwl<262708> (P-stage) PMID:11940096; stwl<95> (somatic clone) PMID:17344229
- Su(var)2-1 (Suppressor of variegation 2-1): Su(var)2-1<ova-1> PMID:30648969
- Su(var)3-3 (Suppressor of variegation 3-3): Su(var)3-3<ΔN> (increased number) PMID:21482791; Su(var)3-3<ΔN> (cell non-autonomous, increased number, oogenesis, somatic clone) PMID:24625679
- Sxl (Sex lethal): Sxl<f18> (germline clone, progressive) PMID:25521289
- Tie (Tie-like receptor tyrosine kinase): Tie<e03394> (conditional) PMID:25959206
- tj (traffic jam): tj<PL3> (P-stage) PMID:28542174; tj<PL3> (adult stage) PMID:28542174
- tkv (thickveins): tkv<8> PMID:9695953; tkv<8> (somatic clone) PMID:12736203
- twin (twin): twin<GS8115> (germline clone) PMID:24286029; twin<DG24102> (cell autonomous, germline clone) PMID:24286029; twin<DG24102> PMID:24286029
- udd (under-developed): udd<null> (germline clone) PMID:24436420; udd<1> (germline clone, progressive) PMID:24436420
- vas (vasa): vas<PH165> PMID:9521895
- wcd (wicked): wcd<1> (germline clone) PMID:19430468; wcd<3> (germline clone) PMID:19430468; wcd<k07824> (germline clone) PMID:19430468
- zpg (zero population growth): zpg<unspecified> PMID:14660550

Phenotype: female germline stem cell
Female germline cell and stem cell from which all other female germline cells develop. Each of its divisions gives rise to one cystoblast and one female germline stem cell.
Identifier: FBbt:00004873
Synonyms: female GSC; oogonial cell; oogonium
Parent terms: is a germline stem cell; part of germarium region 1
